Organism: Homo sapiens
Source: Enrichr library Azimuth 2023
Set type: marker genes of a cell type
Resource: https://azimuth.hubmapconsortium.org/

Genes (9):
- PRL (prolactin)
- RORC (RAR related orphan receptor C)
- KCNK17 (potassium two pore domain channel subfamily K member 17)
- MEIS1-AS2 (MEIS1 antisense RNA 2)
- LINGO4 (leucine rich repeat and Ig domain containing 4)
- MDFI (MyoD family inhibitor)
- KIT (KIT proto-oncogene, receptor tyrosine kinase)
- U91324.1
- IL17RE (interleukin 17 receptor E)

Gene set: Tonsil-L2-NKp44- ILC3
